Disease: Meningeal Tuberculosis
Species: Homo sapiens
Database: Rat Genome Database disease ontology annotations
Description: A form of bacterial meningitis caused by MYCOBACTERIUM TUBERCULOSIS or rarely MYCOBACTERIUM BOVIS. The organism seeds the meninges and forms microtuberculomas which subsequently rupture. The clinical course tends to be subacute, with progressions occurring over a period of several days or longer. Headache and meningeal irritation may be followed by SEIZURES, cranial neuropathies, focal neurologic deficits, somnolence, and eventually COMA. The illness may occur in immunocompetent individuals or as an OPPORTUNISTIC INFECTION in the ACQUIRED IMMUNODEFICIENCY SYNDROME and other immunodeficiency syndromes. (From Adams et al., Principles of Neurology, 6th ed, pp717-9)
Identifier: DOID:9004501
Synonyms: meningeal tuberculoses; TB Meningitis; Tubercular Meningitides; Tubercular Meningitis; Tuberculosis Meningitides; Tuberculosis Meningitis
Parent terms: is a central nervous system tuberculosis; is a bacterial meningitis
Evidence codes: IEP expression pattern; ISO sequence orthology

Genes annotated directly (2):
- IL4R (interleukin 4 receptor): IEP PMID:21251883
- TNF (tumor necrosis factor): ISO PMID:10318940
